Organism: Rattus norvegicus
Source: miEAA, GO Annotations indirect mature

microRNAs (5):
rno-miR-1-3p rno-miR-208a-3p rno-miR-29a-3p rno-miR-29b-3p rno-miR-29c-3p

microRNA set: negative regulation of endothelial cell proliferation (GO:0001937)
